Organism: Xenopus tropicalis
Source: Alliance of Genome Resources disease annotations
Evidence codes: IEA electronic annotation

Associated genes (97):
- abce1 (ATP binding cassette subfamily E member 1): implicated via orthology, IEA based on ABCE1 (Hsa)
- adipoq (adiponectin, C1Q and collagen domain containing): marker via orthology, IEA based on ADIPOQ (Hsa)
- aicda (activation-induced cytidine deaminase): marker via orthology, IEA based on AICDA (Hsa)
- apcs.2 (amyloid P component, serum, gene 2): implicated via orthology, IEA based on CRP (Hsa)
- apcs.3 (amyloid P component, serum gene 1): implicated via orthology, IEA based on CRP (Hsa)
- app (amyloid beta precursor protein): marker via orthology, IEA based on APP (Hsa)
- atm (ATM serine/threonine kinase): marker via orthology, IEA based on ATM (Hsa)
- bace1 (beta-site APP-cleaving enzyme 1): marker via orthology, IEA based on BACE1 (Hsa)
- c3 (complement C3): marker via orthology, IEA based on C3 (Hsa)
- c4bpa.2 (complement component 4 binding protein alpha gen 2): marker via orthology, IEA based on CR2 (Hsa)
- ccl14 (C-C motif chemokine ligand 14): implicated via orthology, IEA based on CCL4L2 (Hsa)
- ccl4 (C-C motif chemokine ligand 4): implicated via orthology, IEA based on CCL3L1 (Hsa); IEA based on CCL4L2 (Hsa); IEA based on CCL3 (Hsa) | marker via orthology, IEA based on CCL4 (Hsa)
- ccl5 (chemokine (C-C motif) ligand 5): implicated via orthology, IEA based on CCL5 (Hsa)
- ccr2 (chemokine (C-C motif) receptor 2): marker via orthology, IEA based on CCR5 (Hsa) | implicated via orthology, IEA based on CCR2 (Hsa)
- cd274 (CD274 molecule): marker via orthology, IEA based on CD274 (Hsa)
- cd40 (CD40 molecule, TNF receptor superfamily member 5): marker via orthology, IEA based on CD40 (Hsa)
- cd40lg (CD40 ligand (TNF superfamily, member 5, hyper-IgM syndrome)): implicated via orthology, IEA based on CD40LG (Hsa)
- cd68 (CD68 molecule): marker via orthology, IEA based on CD68 (Hsa)
- cdk5 (cyclin-dependent kinase 5): implicated via orthology, IEA based on Cdk5 (Rno)
- clec4ml (C-type lectin domain family 4 member M like): implicated via orthology, IEA based on CD209 (Hsa), CLEC4M (Hsa); IEA based on CLEC4M (Hsa)
- clec6a (asialoglycoprotein receptor 1-like): implicated via orthology, IEA based on CLEC4M (Hsa)
- crp.1 (C-reactive protein, pentraxin-related, gene 1): implicated via orthology, IEA based on CRP (Hsa)
- crp.2 (C-reactive protein, pentraxin-related, gene 2): implicated via orthology, IEA based on CRP (Hsa)
- cxcl10 (C-X-C motif chemokine ligand 10): marker via orthology, IEA based on CXCL10 (Hsa)
- cxcl12 (C-X-C motif chemokine ligand 12): implicated via orthology, IEA based on CXCL12 (Hsa)
- cxcl2 (C-X-C motif chemokine ligand 2): marker via orthology, IEA based on CXCL8 (Hsa)
- cxcl8a (C-X-C motif chemokine ligand 8a gene 1): marker via orthology, IEA based on CXCL8 (Hsa)
- cxcl8a.2 (C-X-C motif chemokine ligand 8a gene 2): marker via orthology, IEA based on CXCL8 (Hsa)
- cxcl8b.2 (C-X-C motif chemokine ligand 8b gene 2): marker via orthology, IEA based on CXCL8 (Hsa)
- cxcl9 (C-X-C motif chemokine ligand 9): marker via orthology, IEA based on CXCL10 (Hsa)
- cxcr2 (C-X-C motif chemokine receptor 2): implicated via orthology, IEA based on CXCR1 (Hsa)
- cyp2a6.10 (cytochrome P450 family 2 subfamily A member 6 gene 10): implicated via orthology, IEA based on CYP2B6 (Hsa)
- cyp2a6.2 (cytochrome P450 family 2 subfamily a member 6 gene 2): implicated via orthology, IEA based on CYP2B6 (Hsa)
- cyp2a6.4 (cytochrome P450 family 2 subfamily A member 6 gene 4): implicated via orthology, IEA based on CYP2B6 (Hsa)
- cyp2a6.5 (cytochrome P450 family 2 subfamily A member 6 gene 5): implicated via orthology, IEA based on CYP2B6 (Hsa)
- cyp2a6.6 (cytochrome P450 family 2 subfamily A member 6 gene 6): implicated via orthology, IEA based on CYP2B6 (Hsa)
- cyp2a6.7 (cytochrome P450 family 2 subfamily A member 6 gene 7): implicated via orthology, IEA based on CYP2B6 (Hsa)
- cyp2a6.8 (cytochrome P450 family 2 subfamily A member 6 gene 8): implicated via orthology, IEA based on CYP2B6 (Hsa)
- cyp2a6.9 (cytochrome P450 family 2 subfamily A member 6 gene 9): implicated via orthology, IEA based on CYP2B6 (Hsa)
- dmbt1l (deleted in malignant brain tumors 1 protein like): marker via orthology, IEA based on CD163 (Hsa)
- fas (Fas cell surface death receptor): implicated via orthology, IEA based on FAS (Hsa)
- gc (group-specific component (vitamin D binding protein)): implicated via orthology, IEA based on GC (Hsa)
- ifng (interferon gamma): implicated via orthology, IEA based on IFNG (Hsa)
- il10 (interleukin 10): implicated via orthology, IEA based on IL10 (Hsa) | marker via orthology, IEA based on IL10 (Hsa)
- il18 (interleukin 18 gene 1): implicated via orthology, IEA based on IL18 (Hsa) | marker via orthology, IEA based on IL18 (Hsa)
- il21r (interleukin 21 receptor): implicated via orthology, IEA based on IL21R (Hsa)
- il6 (interleukin 6): marker via orthology, IEA based on IL6 (Hsa)
- kmt2e (lysine (K)-specific methyltransferase 2E): marker via orthology, IEA based on KMT2E (Hsa)
- lck (LCK proto-oncogene, Src family tyrosine kinase): implicated via orthology, IEA based on Lck (Rno)
- lepr (leptin receptor): marker via orthology, IEA based on LEPR (Hsa)
- LOC100488106 (peptidyl-prolyl cis-trans isomerase): implicated via orthology, IEA based on PPIA (Hsa)
- LOC100489487 (perforin-1): marker via orthology, IEA based on PRF1 (Hsa)
- LOC100491968 (complement C3): marker via orthology, IEA based on C3 (Hsa)
- LOC100492134 (complement C3): marker via orthology, IEA based on C3 (Hsa)
- LOC100492966 (A.superbus venom factor 1): marker via orthology, IEA based on C3 (Hsa)
- LOC100493140 (perforin-1): marker via orthology, IEA based on PRF1 (Hsa)
- LOC100493300 (perforin-1): marker via orthology, IEA based on PRF1 (Hsa)
- LOC100496716 (interleukin-18): marker via orthology, IEA based on IL18 (Hsa) | implicated via orthology, IEA based on IL18 (Hsa)
- LOC100497762 (complement C3): marker via orthology, IEA based on C3 (Hsa)
- LOC100497914 (complement C3): marker via orthology, IEA based on C3 (Hsa)
- LOC101731336 (urokinase plasminogen activator surface receptor-like): marker via orthology, IEA based on PLAUR (Hsa)
- LOC101731406 (urokinase plasminogen activator surface receptor-like): marker via orthology, IEA based on PLAUR (Hsa)
- LOC101732506 (perforin-1): marker via orthology, IEA based on PRF1 (Hsa)
- LOC101734074 (interferon lambda-3): implicated via orthology, IEA based on IFNL4 (Hsa)
- LOC101734099 (complement C3): marker via orthology, IEA based on C3 (Hsa)
- LOC105946710 (C-C motif chemokine 4 homolog): marker via orthology, IEA based on CCL4 (Hsa) | implicated via orthology, IEA based on CCL3L1 (Hsa); IEA based on CCL3 (Hsa)
- LOC108646250 (complement C3): marker via orthology, IEA based on C3 (Hsa)
- LOC116406858 (high affinity immunoglobulin gamma Fc receptor I-like): implicated via orthology, IEA based on FCGR3A (Hsa)
- LOC116406860 (Fc receptor-like protein 3): implicated via orthology, IEA based on FCGR3A (Hsa)
- LOC116412419 (uncharacterized transmembrane protein DDB_G0289901-like): marker via orthology, IEA based on PLAUR (Hsa)
- mbl2 (mannose binding lectin 2): implicated via orthology, IEA based on MBL2 (Hsa)
- mfn1 (mitofusin 1): marker via orthology, IEA based on MFN1 (Hsa)
- mhc1-uaa (major histocompatibility complex, class I, UA alpha chain): implicated via orthology, IEA based on HLA-B (Hsa), HLA-C (Hsa)
- mhc1-uca (major histocompatibility complex, class 1, UC alpha chain): implicated via orthology, IEA based on HLA-B (Hsa), HLA-C (Hsa)
- mhc2-daa (major histocompatibility complex, class II, DA alpha): implicated via orthology, IEA based on HLA-DQA1 (Hsa) | marker via orthology, IEA based on HLA-DRA (Hsa)
- mhc2-dab (major histocompatibility complex, class II, DA beta): implicated via orthology, IEA based on HLA-DRB1 (Hsa); IEA based on HLA-DQB1 (Hsa), HLA-DRB1 (Hsa)
- mki67 (marker of proliferation Ki-67): implicated via orthology, IEA based on MKI67 (Hsa)
- mmp1 (matrix metallopeptidase 1): implicated via orthology, IEA based on MMP1 (Hsa)
- nefl (neurofilament light chain): marker via orthology, IEA based on NEFL (Hsa)
- nefm (neurofilament medium chain): implicated via orthology, IEA based on NEFM (Hsa)
- oprm1 (opioid receptor, mu 1): marker via orthology, IEA based on Oprm1 (Rno)
- pdcd1 (programmed cell death 1): marker via orthology, IEA based on PDCD1 (Hsa)
- pla2g2d (phospholipase A2 group IID): implicated via orthology, IEA based on PLA2G2A (Hsa)
- ppia (peptidylprolyl isomerase A (cyclophilin A)): implicated via orthology, IEA based on PPIA (Hsa)
- prf1 (perforin 1): marker via orthology, IEA based on PRF1 (Hsa)
- prf1.2 (perforin 1 gene 2): marker via orthology, IEA based on PRF1 (Hsa)
- sell (selectin L): marker via orthology, IEA based on SELP (Hsa)
- selp (selectin P): marker via orthology, IEA based on SELP (Hsa)
- serpina1 (serpin peptidase inhibitor, clade A (alpha-1 antiproteinase, antitrypsin), member 1): implicated via orthology, IEA based on SERPINA1 (Hsa)
- socs1 (suppressor of cytokine signaling 1): marker via orthology, IEA based on SOCS1 (Hsa)
- socs3 (suppressor of cytokine signaling 3): marker via orthology, IEA based on SOCS3 (Hsa)
- sting1 (stimulator of interferon response cGAMP interactor 1): marker via orthology, IEA based on STING1 (Hsa)
- tlr3 (toll like receptor 3): implicated via orthology, IEA based on TLR3 (Hsa)
- tnf (tumor necrosis factor): marker via orthology, IEA based on TNF (Hsa)
- vdr (vitamin D receptor): implicated via orthology, IEA based on VDR (Hsa)
- xilr1 (Ig-like receptor 1): implicated via orthology, IEA based on KIR3DL1 (Hsa), KIR3DS1 (Hsa); IEA based on KIR3DS1 (Hsa) | marker via orthology, IEA based on NCR1 (Hsa)
- xilr2 (Ig-like receptor 2): implicated via orthology, IEA based on KIR3DS1 (Hsa)

Further genes annotated to more specific terms (40):
arhgap44, mhc1-uba2.2, mhc1-uba12, mhc1-uba13, mhc1-uba4, mhc1-uba7.2, mhc1-uba1.2, ercc2, LOC116410507, mhc1-uba7.6, mhc1-uba7.5, mhc1-uba13.5, mhc1-uba5, mhc1-uba6, mhc1-uba16.2, mhc1-uba14, LOC116410509, igf2, mhc1-uba7.4, mhc1-uba16, mhc1-uda, MGC147231, LOC116410504, LOC100490602, mhc1-uba2,
mr1l, mhc1-uba13.4, LOC116410505, mhc1-uba15, mhc1-uba13.3, mhc1-uba16.3, LOC116410508, mhc1-uba16.4, mhc1-uba7.3, mhc1-uba13.2, LOC101734387, azgp1 (provisional), tnfrsf1a, LOC100490728, ncr3

Disease: human immunodeficiency virus infectious disease
A viral infectious disease that results in destruction of immune system, leading to life-threatening opportunistic infections and cancers, has material basis in Human immunodeficiency virus 1 (Lentivirus humimdef1) or Human immunodeficiency virus 2 (Lentivirus humimdef2), which are transmitted by sexual contact, transmitted by transfer of blood, semen, vaginal fluid, pre-ejaculate, or breast milk, transmitted by congenital method, and transmitted by contaminated needles. The virus infects helper T cells (CD4+ T cells) which are directly or indirectly destroyed, macrophages, and dendritic cells. The infection has symptom diarrhea, has symptom fatigue, has symptom fever, has symptom vaginal yeast infection, has symptom headache, has symptom mouth sores, has symptom muscle aches, has symptom sore throat, and has symptom swollen lymph glands.
Identifier: DOID:526
Synonyms: HIV Infection; HIV Infections; HTLV-III Infection; HTLV III Infections; HTLV-III-LAV Infection; T lymphotropic virus type III infections, human
Parent terms: is a primary immunodeficiency disease; is a Viral Sexually Transmitted Diseases; is a Lentivirus Infections
Child terms with annotated genes: acquired immunodeficiency syndrome (50)
